Organism: Homo sapiens
Source: Harmonizome dataset HMDB Metabolites of Enzymes
Set type: metabolite
Association: protein-metabolite associations by manual literature curation
Measurement: association by literature curation

Genes (34):
APOA1, APOA4, APOA5, APOB, APOC3, APOE, CD36, CEL, CES1, CETP, CPT1A, CPT1B, CPT2, DGAT1, DGAT2, LIPA, LIPC, LIPE, LIPF, LIPG, LPL, MGLL, MOGAT1, MOGAT2, MOGAT3,
MTTP, P4HB, PLB1, PNLIP, PNLIPRP1, PNLIPRP2, PNPLA3, PNPLA4, SLC27A1

Set: TG(18:1(11Z)/20:1(11Z)/22:6(4Z,7Z,10Z,13Z,16Z,19Z))
Link: http://www.hmdb.ca/metabolites/HMDB49322
